# GABRA6 IDG ionchannel ARCHS4 coexpression

Organism: Homo sapiens
Source: Enrichr library ARCHS4 IDG Coexp
Set type: genes whose expression correlates most with the named gene across public RNA-seq samples
Resource: http://amp.pharm.mssm.edu/archs4

Genes (299):
CADM3, SCN4B, CAMK4, KCNJ12, CNTNAP1, CALM1, SYP, PDZD4, SPOCK2, FAM163B, SYN1, PRKCE, SRRM3, PPP2R2C, UNC13A, ADCY1, RBFOX3, DOCK3, GOLGA7B, SCAMP5, SLC8A2, MTURN, SPTAN1, MAPK8IP2, MT-ND3,
DNAJC6, SNPH, BRSK1, ABCA2, LMTK1, ABLIM1, PNMA8B, MDGA1, FAM131B, DAB2IP, FBXO2, MAPRE3, NGEF, KCNC1, KBTBD11, PRKCZ, AIFM3, KIF3C, KIF5A, KIFC2, CRTC1, TUBB4A, CLVS2, WSCD2, CEND1,
DNAJB2, VSNL1, CASKIN1, CACNG7, TMEM63C, CLSTN3, SYN2, NAPB, MICU3, SULT4A1, PITPNM3, DIRAS1, DKK3, YWHAH, B3GAT1, ARHGEF25, SLC12A5, SYNGR1, SNAP25, LMTK3, ADAM22, PPFIA3, RAP1GAP, CNDP1, RP5-1187M17.10,
NCS1, CAMK2B, PLP1, IGSF8, CORO2B, KCNC3, NDRG4, CBLN1, HAPLN4, CADM4, RAB3A, HCN2, IQSEC3, RAB6B, OLFM1, NMNAT2, SCN2A, SLC25A23, NYAP1, ADORA1, YWHAG, WBP2, TSPAN9, ATP2B2, TSPAN7,
LGI3, PPP2R5B, MTSS2, SYT11, CRHR1, TPPP, CA10, RAPGEF4, KCTD2, GRIN1, KCND2, NPTX1, MAP6D1, CNP, ATP6V1G2, KCNQ2, KCNA1, SRCIN1, SEPTIN8, CALN1, RIMS3, PI4KA, STMN3, EPB41L1, SYNPR,
HPCAL1, JPH3, SPTBN4, ADGRL1, DNM3, PRKCG, MBP, PACSIN1, NAP1L2, TLE5, KCNJ9, NDRG2, CPLX1, PPP3R1, BSN, AK5, GRAMD1B, MOG, KIAA0513, CAMK2A, KCNA2, CADM2, UNC13C, MAPK8IP1, FAIM2,
PPFIA4, CLSTN1, ATP1A3, DLG4, GABBR1, TEF, ZNF365, ADAM11, CLCN4, CHN1, CDH22, SEZ6L2, CARNS1, KNDC1, CALM3, PAQR6, ATP1B2, DNM1, CKMT1B, SCN2B, RAPGEF5, STX1B, CABP1, SH3GL2, B4GAT1,
MTCL2, PKD1, ENO2, CLIP3, TIAM1, GALNT17, SLC22A17, CADPS2, HPCAL4, SEPTIN5, AGAP2, NCDN, IQSEC2, ZIC1, MOBP, CACNA1G, CAMKK2, ZFYVE28, NXPH3, ASPNAT, WASF3, KLC2, GABRD, SLC17A7, KCNS1,
PIP5K1C, NISCH, ARHGDIG, TSPYL4, MTCL1, RCAN2, TMEM178A, CNKSR2, STXBP1, MAG, DOC2B, APLP1, NPTXR, NRXN2, GDI1, UNC5A, SYT1, MAPK8IP3, FAT2, RNF112, JPH4, SV2B, KCNT1, TOM1L2, TMEM151B,
SPOCK1, PLEKHB1, SHANK1, FBXO41, PSD3, PRRT2, PHYHIP, SV2A, KCNK9, CBX7, RASGRF1, SNAP91, GNAO1, TMEM59L, ZBTB18, GRM4, SLC6A7, PHF24, THRA, PEBP1, MAPT, GPR162, VAMP2, BRSK2, APBB1,
TCEAL6, DBNDD2, MAP1A, IDS, KIF1A, PRNP, CNTN1, GABRA1, SNCB, GAS7, SYT2, ATP2B3, MGAT3, PLEKHG5, CHRD, PREPL, PRR35, GPRC5B, PRRT1, SLC6A17, CA11, TMEM151A, DIRAS2, GPR158, PRKAR1B,
TMOD2, GRIN2C, RPH3A, SCN1B, HTR5A, DLGAP1, SPRYD3, HRH3, TTBK1, QDPR, ATP1A2, PSD, MCF2L, CAMTA2, SEPTIN4, PTGDS, CPLX2, RUNDC3A, SPTBN2, TMEM130, OPCML, RBFOX1, ATP6V0E2, LYNX1
